# regulation of lipopolysaccharide-mediated signaling pathway (GO:0031664)

Organism: Mus musculus
Source: miEAA, GO Annotations indirect mature

microRNAs (19):
mmu-miR-511-3p, mmu-miR-466e-5p, mmu-miR-5101, mmu-miR-362-3p, mmu-miR-466a-5p, mmu-miR-669f-3p, mmu-miR-329-3p, mmu-miR-467f, mmu-miR-1198-5p, mmu-miR-1187, mmu-miR-664-3p, mmu-miR-466f-3p, mmu-miR-15a-5p, mmu-miR-3082-5p, mmu-miR-29a-3p, mmu-miR-466i-3p, mmu-miR-1930-5p, mmu-miR-466p-5p, mmu-miR-758-3p
